Organism: Rattus norvegicus
Source: Rat Genome Database disease ontology annotations
Evidence codes: ISO sequence orthology

Genes annotated directly (1):
- Hrg (histidine-rich glycoprotein): ISO from CTD; ISO from OMIM; ISO from ClinVar PMID:11057869

Disease: thrombophilia due to HRG deficiency
A thrombophilia characterized by decreased histidine-rich glycoprotein (HRG) plasma levels and a tendency to develop thrombosis that has material basis in heterozygous mutation in HRG on chromosome 3q27.3.
Identifier: DOID:0111903
Synonyms: hereditary thrombophilia due to congenital histidine-rich (poly-L) glycoprotein deficiency; hereditary thrombophilia due to congenital HRG deficiency; HRG-RELATED CONDITION; THPH11; thrombophilia due to elevated histidine-rich glycoprotein; thrombophilia due to histidine-rich glycoprotein deficiency
Parent terms: is a autosomal dominant disease; is a thrombophilia
